# interleukin-33 receptor activity

Organism: Canis lupus familiaris
Source: Gene Ontology annotations
Aspect: molecular function
Evidence codes: IEA electronic annotation

Combining with interleukin-33 and transmitting the signal from one side of the membrane to the other to initiate a change in cell activity.

Genes annotated directly (1):
- IL1RAP (interleukin 1 receptor accessory protein): enables, IEA

Identifier: GO:0002114
Synonyms: IL-33 receptor activity; IL-33R
Parent terms: is a cytokine receptor activity
